Organism: Macaca mulatta
Source: Gene Ontology annotations
Aspect: biological process
Evidence codes: IEA electronic annotation

Genes annotated directly (3):
- PLEC (plectin): involved in, IEA
- PKD2 (polycystin 2, transient receptor potential cation channel): involved in, IEA
- PIK3CA (phosphatidylinositol-4,5-bisphosphate 3-kinase catalytic subunit alpha): involved in, IEA

GO term: cellular response to hydrostatic pressure
Any process that results in a change in state or activity of a cell (in terms of movement, secretion, enzyme production, gene expression, etc.) as a result of a hydrostatic pressure stimulus. Hydrostatic pressure is the force acting on an object in a system where the fluid is at rest (as opposed to moving). The weight of the fluid above the object creates pressure on it.
Identifier: GO:0071464
Synonyms: cellular response to static fluid pressure
Parent terms: is a response to hydrostatic pressure; is a cellular response to chemical stress; is a cellular response to water stimulus
